Organism: Bos taurus
Source: Gene Ontology annotations
Aspect: cellular component
Evidence codes: IEA electronic annotation

Genes annotated directly (1):
- RS1 (retinoschisin 1): located in, IEA

Further genes annotated to more specific terms (217):
A0AAA9S9T4 ABHD17A ABHD17B ABHD17C ABR ADAM10 ADCY1 ADCY8 ADD2 ADD3 ADGRB1 ADGRB3 AKAP5 ALS2 ANKS1B ARF1 ARHGEF2 ARHGEF9 ASIC2 ATP7A BCR BMPR2 BSN C1QL2 C1QL3
CABP1 CACNA1C CACNG3 CACNG4 CACNG5 CACNG7 CACNG8 CALB1 CALN1 CAMK2A CAMK2B CAMK2D CAMK2G CAMK2N1 CAPZB CASP3 CDK5 CDK5R1 CLSTN2 CLSTN3 CNKSR2 CRHR1 CRIPT CRTAC1 CSMD2
DAGLA DAPK1 DBNL DCC DGCR8 DLG2 DLG4 DLG5 DMTN DNAJC6 DNM2 DROSHA DTNBP1 DVL1 EEF2K EFNB3 EGLN1 EIF3A ELFN1 ELFN2 EPHB2 EPS8 ERBIN FABP5 FAM81A
FBXO45 FGF22 FYN GAP43 GNAI2 GNG3 GOPC GPER1 GPHN GRIA2 GRIA3 GRID2 GRIK3 GRIK4 GRIK5 GRIN1 GRIN2A GRIN2B GRIN2C GRIN2D GRIN3A GRIN3B GRM1 GRM5 GRN
GSG1L GSK3B HOMER1 HOMER2 HOMER3 IGSF21 IGSF9B INPP4A INSYN1 IQSEC3 KCNH1 KCNT1 KLHL17 LIN7A LIN7B LIN7C LRFN1 LRFN2 LRFN4 LRFN5 LRRC4B LRRC4C LRRC7 LRRTM3 MAP1A
MAP1B MAP2 MAPK8IP2 MIB1 MKLN1 MPDZ MPP2 MYO6 NAPEPLD NCS1 NECTIN1 NECTIN3 NEGR1 NETO1 NETO2 NEURL1 NGFR NOTCH1 NPTN NTM NTRK2 OPCML PAK2 PALM PDPK1
PICK1 PIP5K1C PKP4 PLEKHA5 PLPPR4 PLXNA4 PLXNC1 PPP1CA PPP1R9B PRICKLE1 PRKAR1B PRKN PRR7 PRRT1 PSD PTEN PTK2B PTPRO PTPRS RGS14 RGS7BP RGS9 RNF112 ROBO2 RPL30
RPL38 RPLP0 RPS25 RTN4 SCRIB SEMA4B SEMA4C SEMA4F SH2D5 SHANK1 SHANK2 SHANK3 SHISA6 SHISA8 SHISA9 SIGMAR1 SLC30A3 SLC39A3 SLC8A2 SLC8A3 SLITRK1 SLITRK3 SLITRK5 SORCS2 SORCS3
SPTBN1 SRGAP2 SYN1 SYN2 SYNDIG1 SYNGAP1 SYT12 TMEM108 TMEM240 TRAPPC4 TSC2 UBE3B USP50 VANGL2 VASP YWHAH YWHAZ

GO term: neuron to neuron synapse
A synapse in which pre and post-synaptic cells are neurons.
Identifier: GO:0098984
Parent terms: is a synapse
Child terms with annotated genes: asymmetric synapse (204); symmetric synapse (1); hippocampal mossy fiber to CA3 synapse (19)
